Relations of Homo sapiens NOC3L in MSigDB transcription factor motif sets, through Pathway Commons

NOC3L has its expression controlled by AR; FOXA2.